DNA ligase (ATP) activity
Saccharomyces cerevisiae S288C, Gene Ontology annotations

Catalysis of the reaction: ATP + deoxyribonucleotide(n) + deoxyribonucleotide(m) = AMP + diphosphate + deoxyribonucleotide(n+m).

Identifier: GO:0003910
Parent terms: is a DNA ligase activity
Aspect: molecular function
Evidence codes: IBA biological aspect of ancestor; IDA direct assay; IEA electronic annotation; IMP mutant phenotype

Genes annotated directly (2):
- DNL4 (DNA ligase (ATP) DNL4): enables, IDA PMID:9242411; IDA PMID:9271115; IMP PMID:9271115; IEA; 1 more
- CDC9 (DNA ligase (ATP) CDC9): enables, IDA PMID:1445910; IDA PMID:6347688; IEA; IBA
